Relations of Homo sapiens SYVN1 in MSigDB transcription factor motif sets, through Pathway Commons

SYVN1 has its expression controlled by EGR1; EGR2; ELK1; ETS1; ETV7; GABPB1; GATA6; ITGAL; MEIS1; MYB; PAX4; POU2F1; REPIN1; SMAD1; SMAD4; TCF3; TFAP4; ZEB1.